Organism: Homo sapiens
Source: Probes & Drugs

Targets (13):
- ABCB11 (ATP binding cassette subfamily B member 11): biochemical pActivity 4.8
- ADORA3 (adenosine A3 receptor): biochemical pActivity 4.52
- ADRA1A (adrenoceptor alpha 1A): cellular pActivity 5.72
- CCKAR (cholecystokinin A receptor): biochemical pActivity 5.0
- HTR1A (5-hydroxytryptamine receptor 1A): cellular pActivity 5.23
- HTR2A (5-hydroxytryptamine receptor 2A): cellular pActivity 5.62
- HTR2B (5-hydroxytryptamine receptor 2B): cellular pActivity 5.0
- PDE4D (phosphodiesterase 4D): biochemical pActivity 4.9
- PGR (progesterone receptor): biochemical pActivity 4.57
- SCN5A (sodium voltage-gated channel alpha subunit 5): cellular pActivity 4.5
- TARBP1 (tRNA guanosine 2 -O-methyltransferase TARBP1): inhibitor; drug target
- TRM1: inhibitor; drug target
- TRX-CAT1-2 (tRNA-iMet (anticodon CAT) 1-2): inhibitor; drug target

Compound: LETERMOVIR
